Organism: Homo sapiens
Source: Harmonizome dataset DisGeNET Gene-Disease Associations
Set type: disease
Association: gene-disease associations curated from genetic association studies
Measurement: genetic association by data aggregation from genome-wide association and other genetic association studies

Genes (7):
ABO, AMBP, GALNS, GAST, HOXD13, PAGR1, S100A7

Gene list: Vulvovaginitis
Link: https://www.disgenet.org/browser/0/1/0/C0042998
